Caroli disease
Rattus norvegicus, Alliance of Genome Resources disease annotations

A bile duct disease that is characterized by abnormal dilatation of the intrahepatic bile ducts.

Identifier: DOID:0050876
Synonyms: Caroli's disease; Carolis Disease
Parent terms: is a ciliopathy; is a choledochal cyst
Evidence codes: IEA electronic annotation; IEP expression pattern

Associated genes (2):
- Angpt2 (angiopoietin 2): marker, IEP PMID:16628643
- Wdr19 (WD repeat domain 19): implicated via orthology, IEA based on WDR19 (Hsa)
